# regulation of pentose-phosphate shunt

Organism: Xenopus tropicalis
Source: Gene Ontology annotations
Aspect: biological process
Evidence codes: IBA biological aspect of ancestor; IEA electronic annotation

Any process that modulates the frequency, rate or extent of the pentose-phosphate shunt, the process in which glucose is oxidized, coupled to NADPH synthesis.

Genes annotated directly (1):
- tigar (TP53 induced glycolysis regulatory phosphatase): acts upstream of or within, IEA | involved in, IBA

Identifier: GO:0043456
Synonyms: regulation of pentose phosphate pathway; regulation of pentose phosphate shunt; regulation of pentose-phosphate pathway
Parent terms: is a regulation of generation of precursor metabolites and energy; is a regulation of carbohydrate catabolic process; is a regulation of NADP metabolic process
Regulates: regulates pentose-phosphate shunt
